# posterior lateral line neuromast hair cell differentiation (GO:0048923)

Organism: Danio rerio
Source: FishEnrichr library GO Biological Process 2018
Set type: genes annotated to a Gene Ontology biological process

Genes (12):
- eya4 (EYA transcriptional coactivator and phosphatase 4)
- tmem132e (transmembrane protein 132E)
- irx4a (iroquois homeobox 4a)
- lrp5 (low density lipoprotein receptor-related protein 5)
- s1pr2 (sphingosine-1-phosphate receptor 2)
- tgfb1a (transforming growth factor, beta 1a)
- insm1a (INSM transcriptional repressor 1a)
- socs3a (suppressor of cytokine signaling 3a)
- neurod1 (neuronal differentiation 1)
- atoh1a (atonal bHLH transcription factor 1a)
- stat3 (signal transducer and activator of transcription 3 (acute-phase response factor))
- atp1b2b (ATPase Na+/K+ transporting subunit beta 2b)
